Organism: Homo sapiens
Source: MSigDB 2026.2.Hs, GO biological process

Members (29):
- NOA1 (nitric oxide associated 1)
- MTERF3 (mitochondrial transcription termination factor 3)
- NGRN (neugrin, neurite outgrowth associated)
- TFB1M (transcription factor B1, mitochondrial)
- MTERF4 (mitochondrial transcription termination factor 4)
- MTG2 (mitochondrial ribosome associated GTPase 2)
- FASTKD2 (FASTK mitochondrial RNA regulator 2)
- TUFM (Tu translation elongation factor, mitochondrial)
- MRM2 (mitochondrial rRNA methyltransferase 2)
- NSUN4 (NOP2/Sun RNA methyltransferase 4)
- MRM3 (mitochondrial rRNA methyltransferase 3)
- GTPBP8 (GTP binding protein 8)
- DDX28 (DEAD-box helicase 28)
- NSUN2 (NOP2/Sun RNA methyltransferase 2)
- GTPBP10 (GTP binding protein 10)
- MALSU1 (mitochondrial assembly of ribosomal large subunit 1)
- MPV17L2 (MPV17 mitochondrial inner membrane protein like 2)
- MCAT (malonyl-CoA-acyl carrier protein transacylase)
- MRPS2 (mitochondrial ribosomal protein S2)
- GTPBP6 (GTP binding protein 6)
- NDUFAB1 (NADH:ubiquinone oxidoreductase subunit AB1)
- ERAL1 (Era like 12S mitochondrial rRNA chaperone 1)
- RCC1L (RCC1 like)
- DHX30 (DExH-box helicase 30)
- METTL17 (methyltransferase like 17)
- MIURF (mitochondrial elongation factor 1 upstream open reading frame)
- METTL15 (methyltransferase 15, mitochondrial 12S rRNA N4-cytidine)
- RBFA (ribosome binding factor A)
- MTG1 (mitochondrial ribosome associated GTPase 1)

Gene list: GOBP_MITOCHONDRIAL_RIBOSOME_ASSEMBLY
mitochondrial ribosome assembly
Exact source: GO:0061668
